# Lamotrigine

Organism: Homo sapiens
Source: Enrichr library MAGMA Drugs and Diseases
Set type: genes mapped to variants associated with a trait
Resource: https://github.com/nybell/drugsets/tree/main/DATA/GENESETS

Genes (26):
- SCN5A (sodium voltage-gated channel alpha subunit 5)
- ABCG2 (ATP binding cassette subfamily G member 2 (JR blood group))
- CYP2C9 (cytochrome P450 family 2 subfamily C member 9)
- HLA-C (major histocompatibility complex, class I, C)
- SLC22A1 (solute carrier family 22 member 1)
- PPT1 (palmitoyl-protein thioesterase 1)
- SCN2A (sodium voltage-gated channel alpha subunit 2)
- HLA-DRB1 (major histocompatibility complex, class II, DR beta 1)
- AQP4 (aquaporin 4)
- UGT1A4 (UDP glucuronosyltransferase family 1 member A4)
- UGT2B7 (UDP glucuronosyltransferase family 2 member B7)
- ABCB1 (ATP binding cassette subfamily B member 1)
- SCN7A (sodium voltage-gated channel alpha subunit 7)
- SCN9A (sodium voltage-gated channel alpha subunit 9)
- CYP2D6 (cytochrome P450 family 2 subfamily D member 6 (gene/pseudogene))
- SCN10A (sodium voltage-gated channel alpha subunit 10)
- SCN3A (sodium voltage-gated channel alpha subunit 3)
- HNF4A (hepatocyte nuclear factor 4 alpha)
- CYP2C19 (cytochrome P450 family 2 subfamily C member 19)
- CYP1A2 (cytochrome P450 family 1 subfamily A member 2)
- CYP3A4 (cytochrome P450 family 3 subfamily A member 4)
- SCN1A (sodium voltage-gated channel alpha subunit 1)
- SCN8A (sodium voltage-gated channel alpha subunit 8)
- SCN11A (sodium voltage-gated channel alpha subunit 11)
- SCN4A (sodium voltage-gated channel alpha subunit 4)
- HLA-DQB1 (major histocompatibility complex, class II, DQ beta 1)
